DIMETHYL-FUMARATE-UP SARS-COV-2-S1-1
Homo sapiens, Enrichr library Enrichr Users Contributed Lists 2020

Set type: gene lists contributed by users
Resource: https://maayanlab.cloud/Enrichr

Down-regulated or lower (39):
- SF3B5 (splicing factor 3b subunit 5)
- SPP1 (secreted phosphoprotein 1)
- UQCR10 (ubiquinol-cytochrome c reductase, complex III subunit X)
- MRPS22 (mitochondrial ribosomal protein S22)
- RPL36A (ribosomal protein L36a)
- SNRPD2 (small nuclear ribonucleoprotein D2 polypeptide)
- PRDX3 (peroxiredoxin 3)
- ENY2 (ENY2 transcription and export complex 2 subunit)
- SAP18 (Sin3A associated protein 18)
- COX16 (cytochrome c oxidase assembly factor COX16)
- ZCCHC10 (zinc finger CCHC-type containing 10)
- DYNLL1 (dynein light chain LC8-type 1)
- SRP14 (signal recognition particle 14)
- TMEM11 (transmembrane protein 11)
- NDUFC1 (NADH:ubiquinone oxidoreductase subunit C1)
- CDK7 (cyclin dependent kinase 7)
- NDUFA5 (NADH:ubiquinone oxidoreductase subunit A5)
- NDUFB6 (NADH:ubiquinone oxidoreductase subunit B6)
- YBX1 (Y-box binding protein 1)
- METTL5 (methyltransferase 5, N6-adenosine)
- RPA3 (replication protein A3)
- PSMA2 (proteasome 20S subunit alpha 2)
- RPL36AL (ribosomal protein L36a like)
- NOP10 (NOP10 ribonucleoprotein)
- FKBP3 (FKBP prolyl isomerase 3)
- SARNP (SAP domain containing ribonucleoprotein)
- TNFSF10 (TNF superfamily member 10)
- TFPT (TCF3 fusion partner)
- SPR (sepiapterin reductase)
- POLR2K (RNA polymerase II, I and III subunit K)
- TBCA (tubulin folding cofactor A)
- HSPE1 (heat shock protein family E (Hsp10) member 1)
- COX7B (cytochrome c oxidase subunit 7B)
- PSME2 (proteasome activator subunit 2)
- PSMB3 (proteasome 20S subunit beta 3)
- MRPL50 (mitochondrial ribosomal protein L50)
- NDUFS6 (NADH:ubiquinone oxidoreductase subunit S6)
- DPY30 (dpy-30 histone methyltransferase complex regulatory subunit)
- UQCRQ (ubiquinol-cytochrome c reductase complex III subunit VII)
